GO term: sensory perception of pain
Species: Homo sapiens
Database: Gene Ontology annotations
Description: The series of events required for an organism to receive a painful stimulus, convert it to a molecular signal, and recognize and characterize the signal. A painful stimulus is any physical or chemical event that has the potential to cause tissue damage (actual or perceived) and activates the nociceptive system.
Identifier: GO:0019233
Parent terms: is a sensory perception
Child terms with annotated genes: detection of temperature stimulus involved in sensory perception of pain (17); detection of mechanical stimulus involved in sensory perception of pain (10); detection of chemical stimulus involved in sensory perception of pain (3)
Aspect: biological process
Evidence codes: IBA biological aspect of ancestor; IDA direct assay; IEA electronic annotation; IMP mutant phenotype; ISS sequence or structural similarity; NAS non-traceable author statement; TAS traceable author statement

Genes annotated directly (16):
- OPRK1 (opioid receptor kappa 1): involved in, ISS; IBA; IEA
- RETREG1 (reticulophagy regulator 1): involved in, IMP PMID:19838196
- MRGPRX2 (MAS related GPR family member X2): involved in, NAS PMID:12915402
- PENK (proenkephalin): involved in, IDA PMID:21593341; IBA
- SLC45A4 (solute carrier family 45 member 4): involved in, IMP PMID:40836097; IEA
- OPRM1 (opioid receptor mu 1): involved in, ISS; IBA; IEA
- P2RX4 (purinergic receptor P2X 4): involved in, ISS (part of sensory perception of touch; causally upstream of behavioral response to pain); ISS PMID:14978347
- ARRB2 (arrestin beta 2): involved in, IBA
- TRPA1 (transient receptor potential cation channel subfamily A member 1): involved in, IMP PMID:20547126
- PRDM12 (PR/SET domain 12): acts upstream of or within, IMP PMID:26005867 | involved in, ISS; IEA
- PROK2 (prokineticin 2): involved in, TAS PMID:12728244
- PNOC (prepronociceptin): involved in, IBA; IEA
- SCN9A (sodium voltage-gated channel alpha subunit 9): involved in, IMP PMID:17145499; IMP PMID:30795902
- PDYN (prodynorphin): involved in, IBA
- SCN11A (sodium voltage-gated channel alpha subunit 11): involved in, IMP PMID:24036948; ISS; IEA
- OPRL1 (opioid related nociceptin receptor 1): involved in, ISS; IBA; IEA

Genes annotated directly: involved in, ISS; IEA (5):
- PTGES (prostaglandin E synthase)
- KCNA2 (potassium voltage-gated channel subfamily A member 2)
- P2RX7 (purinergic receptor P2X 7)
- ALOXE3 (arachidonate epidermal lipoxygenase 3)
- MME (membrane metalloendopeptidase)

Genes annotated directly: involved in, ISS (5):
- CHRNB2 (cholinergic receptor nicotinic beta 2 subunit)
- CHRNA4 (cholinergic receptor nicotinic alpha 4 subunit)
- CCL2 (C-C motif chemokine ligand 2)
- CCR2 (C-C motif chemokine receptor 2)
- KCNK4 (potassium two pore domain channel subfamily K member 4)

Genes annotated directly: involved in, IEA (5):
- GRM1 (glutamate metabotropic receptor 1)
- KCND2 (potassium voltage-gated channel subfamily D member 2)
- MAPK3 (mitogen-activated protein kinase 3)
- NIPSNAP1 (nipsnap homolog 1)
- NLGN2 (neuroligin 2)

Further genes annotated to more specific terms (21):
- KCNA1 (potassium voltage-gated channel subfamily A member 1)
- BACE1 (beta-secretase 1)
- TNF (tumor necrosis factor)
- ANO1 (anoctamin 1)
- SCN10A (sodium voltage-gated channel alpha subunit 10)
- CARTPT (CART prepropeptide)
- TRPV1 (transient receptor potential cation channel subfamily V member 1)
- NTRK1 (neurotrophic receptor tyrosine kinase 1)
- SCN1A (sodium voltage-gated channel alpha subunit 1)
- TAC1 (tachykinin precursor 1)
- SCRN3 (secernin 3)
- MMP24 (matrix metallopeptidase 24)
- ASIC3 (acid sensing ion channel subunit 3)
- CXCL12 (C-X-C motif chemokine ligand 12)
- ADORA1 (adenosine A1 receptor)
- TMEM120A (transmembrane protein 120A)
- ITGA2 (integrin subunit alpha 2)
- NTSR1 (neurotensin receptor 1)
- TAC4 (tachykinin precursor 4)
- EPHB1 (EPH receptor B1)
- HTR2A (5-hydroxytryptamine receptor 2A)
